microRNA set: CLK4
Species: Homo sapiens
Database: miEAA, miRTarBase mature

microRNAs (28):
- hsa-miR-122-5p
- hsa-miR-1271-3p
- hsa-miR-1304-3p
- hsa-miR-143-5p
- hsa-miR-149-5p
- hsa-miR-192-5p
- hsa-miR-215-5p
- hsa-miR-216a-5p
- hsa-miR-3116
- hsa-miR-4252
- hsa-miR-4438
- hsa-miR-4485-5p
- hsa-miR-504-3p
- hsa-miR-550a-3-5p
- hsa-miR-550a-5p
- hsa-miR-550b-2-5p
- hsa-miR-5693
- hsa-miR-5698
- hsa-miR-6499-3p
- hsa-miR-6504-3p
- hsa-miR-661
- hsa-miR-6736-3p
- hsa-miR-6787-3p
- hsa-miR-6807-5p
- hsa-miR-6889-3p
- hsa-miR-6890-3p
- hsa-miR-7151-3p
- hsa-miR-891a-3p
